microRNA set: mRNA N1-methyladenosine dioxygenase activity (GO:1990930)
Species: Homo sapiens
Database: miEAA, GO Annotations indirect mature

microRNAs (7):
- hsa-miR-127-5p
- hsa-miR-3928-5p
- hsa-miR-4768-5p
- hsa-miR-6806-3p
- hsa-miR-6833-3p
- hsa-miR-6873-3p
- hsa-miR-942-5p
